# positive regulation of T-helper 2 cell differentiation

Organism: Canis lupus familiaris
Source: Gene Ontology annotations
Aspect: biological process
Evidence codes: IEA electronic annotation

Any process that activates or increases the frequency, rate or extent of T-helper 2 cell differentiation.

Genes annotated directly (2):
- RARA (retinoic acid receptor alpha): involved in, IEA
- PRKCZ (protein kinase C zeta): involved in, IEA

Identifier: GO:0045630
Synonyms: up regulation of T-helper 2 cell differentiation; up-regulation of T-helper 2 cell differentiation; upregulation of T-helper 2 cell differentiation
Parent terms: is a positive regulation of immune effector process; is a positive regulation of type 2 immune response; is a positive regulation of T-helper cell differentiation; is a regulation of T-helper 2 cell differentiation
Regulates: positively regulates T-helper 2 cell differentiation
